microRNA set: GO0035335 peptidyl tyrosine dephosphorylation
Species: Homo sapiens
Database: miEAA, miRWalk GO mature

microRNAs (105):
hsa-let-7a-5p, hsa-let-7b-5p, hsa-let-7c-5p, hsa-let-7e-5p, hsa-miR-1-3p, hsa-miR-100-5p, hsa-miR-103a-3p, hsa-mir-106a, hsa-miR-106a-5p, hsa-mir-106b, hsa-miR-106b-3p, hsa-miR-106b-5p, hsa-miR-107, hsa-miR-10a-5p, hsa-miR-122-5p, hsa-miR-1229-3p, hsa-miR-124-3p, hsa-miR-125a-5p, hsa-miR-125b-5p, hsa-miR-126-3p, hsa-miR-126-5p, hsa-miR-1260b, hsa-miR-130b-3p, hsa-miR-130b-5p, hsa-miR-133b,
hsa-miR-141-3p, hsa-miR-144-3p, hsa-miR-146a-5p, hsa-miR-148a-3p, hsa-miR-149-5p, hsa-miR-155-5p, hsa-miR-15a-5p, hsa-miR-15b-3p, hsa-miR-15b-5p, hsa-miR-16-5p, hsa-miR-17-5p, hsa-miR-181a-5p, hsa-miR-181b-5p, hsa-miR-183-5p, hsa-miR-186-5p, hsa-miR-18a-5p, hsa-miR-1914-5p, hsa-miR-192-5p, hsa-miR-193b-3p, hsa-miR-194-5p, hsa-miR-19a-3p, hsa-miR-19b-3p, hsa-miR-200c-3p, hsa-miR-204-5p, hsa-miR-20a-5p,
hsa-miR-21-5p, hsa-miR-210-3p, hsa-miR-214-3p, hsa-miR-215-5p, hsa-miR-216a-5p, hsa-miR-217-5p, hsa-miR-218-5p, hsa-miR-22-3p, hsa-miR-221-3p, hsa-miR-222-3p, hsa-miR-23a-3p, hsa-miR-23b-3p, hsa-miR-24-3p, hsa-miR-26a-5p, hsa-miR-26b-5p, hsa-miR-27a-3p, hsa-miR-27b-3p, hsa-miR-296-3p, hsa-miR-29a-3p, hsa-miR-29b-3p, hsa-miR-30a-5p, hsa-miR-31-5p, hsa-miR-320a-3p, hsa-miR-324-3p, hsa-miR-324-5p,
hsa-miR-328-3p, hsa-miR-331-3p, hsa-miR-335-5p, hsa-miR-342-5p, hsa-miR-34a-5p, hsa-miR-361-5p, hsa-miR-362-3p, hsa-miR-375-3p, hsa-miR-421, hsa-miR-423-3p, hsa-miR-423-5p, hsa-miR-455-3p, hsa-miR-484, hsa-miR-489-3p, hsa-miR-494-3p, hsa-miR-519a-3p, hsa-miR-519c-3p, hsa-miR-519d-3p, hsa-miR-615-3p, hsa-miR-624-5p, hsa-miR-652-3p, hsa-miR-7-5p, hsa-miR-744-5p, hsa-miR-760, hsa-miR-877-3p,
hsa-miR-877-5p, hsa-miR-9-5p, hsa-miR-92a-3p, hsa-miR-93-5p, hsa-miR-935
